Organism: Rattus norvegicus
Source: Gene Ontology annotations
Aspect: biological process
Evidence codes: IBA biological aspect of ancestor; IEA electronic annotation; ISO sequence orthology; ISS sequence or structural similarity

Genes annotated directly (7):
- Fgf10 (fibroblast growth factor 10): acts upstream of or within, ISO | involved in, IBA; IEA; ISO
- Lgals3 (galectin 3): involved in, IBA; ISO
- Met (MET proto-oncogene, receptor tyrosine kinase): involved in, ISS; ISO
- Plxnb3 (plexin B3): involved in, ISS; IEA; ISO
- Scg2 (secretogranin II): involved in, ISS (occurs in eosinophil); ISO
- Sema5a (semaphorin 5A): involved in, ISS; ISO
- Tsc2 (TSC complex subunit 2): acts upstream of or within, ISO

Genes annotated directly: involved in, IEA (31):
- Alkbh1 (alkB homolog 1, histone H2A dioxygenase)
- App (amyloid beta precursor protein)
- Bmp4 (bone morphogenetic protein 4)
- Ccl2 (C-C motif chemokine ligand 2)
- Ccl3 (C-C motif chemokine ligand 3)
- Ccl5 (C-C motif chemokine ligand 5)
- Ccl9 (C-C motif chemokine ligand 9)
- Colec10 (collectin subfamily member 10)
- Cxcl10 (C-X-C motif chemokine ligand 10)
- Cxcl17 (C-X-C motif chemokine ligand 17)
- Defb14 (defensin beta 14)
- Defb17 (defensin beta 17)
- Defb3 (beta-defensin 3)
- Defb33 (defensin beta 33)
- Defb4 (defensin beta 4)
- Defb5 (defensin beta 5)
- Fgf2 (fibroblast growth factor 2)
- Fgf8 (fibroblast growth factor 8)
- Hgf (hepatocyte growth factor)
- Hmgb2 (high mobility group box 2)
- Hmgb2l1 (high mobility group box 2-like 1)
- Hmgb2l2 (high mobility group box 2 like 2)
- Mif (macrophage migration inhibitory factor)
- Ntf3 (neurotrophin 3)
- Pdgfb (platelet derived growth factor subunit B)
- Pgf (placental growth factor)
- S100a4 (S100 calcium-binding protein A4)
- S100a7a (S100 calcium binding protein A7A)
- Vegfb (vascular endothelial growth factor B)
- Vegfc (vascular endothelial growth factor C)
- Vegfd (vascular endothelial growth factor D)

Genes annotated directly: involved in, IEA; ISO (4):
- Coro1a (coronin 1A)
- Nrp1 (neuropilin 1)
- Ptprj (protein tyrosine phosphatase, receptor type, J)
- Scrib (scribble planar cell polarity protein)

Genes annotated directly: involved in, ISO (5):
Angpt1, Cx3cl1, Fgf7, Fpr2, Vegfa

Further genes annotated to more specific terms (5):
- Lrp1 (LDL receptor related protein 1)
- Lrp2 (LDL receptor related protein 2)
- Wnt5a (Wnt family member 5A)
- Lrp1b (LDL receptor related protein 1B)
- Wnt7b (Wnt family member 7B)

GO term: positive chemotaxis
The directed movement of a motile cell or organism towards a higher concentration of a chemical.
Identifier: GO:0050918
Synonyms: chemoattraction
Parent terms: is a chemotaxis
Child terms with annotated genes: chemoattraction of axon (5)
